Glycosylphosphatidylinositol (GPI)-anchor biosynthesis
Homo sapiens, miEAA, KEGG mature

microRNAs (498):
hsa-let-7a-5p, hsa-let-7b-5p, hsa-let-7e-5p, hsa-miR-1-3p, hsa-miR-1-5p, hsa-miR-101-3p, hsa-miR-103b, hsa-miR-106a-3p, hsa-miR-106a-5p, hsa-miR-106b-5p, hsa-miR-1200, hsa-miR-1207-3p, hsa-miR-1207-5p, hsa-miR-1208, hsa-miR-122-5p, hsa-miR-1227-3p, hsa-miR-1227-5p, hsa-miR-1236-5p, hsa-miR-1245a, hsa-miR-1247-3p, hsa-miR-1257, hsa-miR-125a-3p, hsa-miR-125b-5p, hsa-miR-1264, hsa-miR-1273h-5p,
hsa-miR-128-1-5p, hsa-miR-128-2-5p, hsa-miR-1289, hsa-miR-129-5p, hsa-miR-1290, hsa-miR-1292-3p, hsa-miR-1294, hsa-miR-1299, hsa-miR-1304-3p, hsa-miR-1305, hsa-miR-130a-3p, hsa-miR-130a-5p, hsa-miR-130b-3p, hsa-miR-130b-5p, hsa-miR-133a-5p, hsa-miR-134-5p, hsa-miR-141-3p, hsa-miR-143-5p, hsa-miR-144-5p, hsa-miR-145-5p, hsa-miR-149-3p, hsa-miR-149-5p, hsa-miR-150-5p, hsa-miR-16-1-3p, hsa-miR-16-5p,
hsa-miR-17-5p, hsa-miR-181a-5p, hsa-miR-181b-5p, hsa-miR-181c-5p, hsa-miR-181d-5p, hsa-miR-1827, hsa-miR-183-5p, hsa-miR-186-3p, hsa-miR-186-5p, hsa-miR-18a-3p, hsa-miR-1908-5p, hsa-miR-190a-5p, hsa-miR-190b-5p, hsa-miR-1913, hsa-miR-1915-3p, hsa-miR-192-5p, hsa-miR-1976, hsa-miR-19a-3p, hsa-miR-19b-3p, hsa-miR-200a-3p, hsa-miR-202-5p, hsa-miR-203b-3p, hsa-miR-20a-5p, hsa-miR-20b-5p, hsa-miR-21-5p,
hsa-miR-2113, hsa-miR-212-5p, hsa-miR-214-3p, hsa-miR-214-5p, hsa-miR-215-3p, hsa-miR-215-5p, hsa-miR-216b-5p, hsa-miR-218-2-3p, hsa-miR-218-5p, hsa-miR-219b-3p, hsa-miR-22-3p, hsa-miR-222-3p, hsa-miR-224-5p, hsa-miR-2355-5p, hsa-miR-23a-3p, hsa-miR-23b-3p, hsa-miR-23c, hsa-miR-25-5p, hsa-miR-2682-3p, hsa-miR-26a-5p, hsa-miR-26b-5p, hsa-miR-27a-3p, hsa-miR-27b-3p, hsa-miR-298, hsa-miR-29a-3p,
hsa-miR-29b-3p, hsa-miR-29c-3p, hsa-miR-301a-3p, hsa-miR-301a-5p, hsa-miR-301b-3p, hsa-miR-301b-5p, hsa-miR-302a-3p, hsa-miR-302b-3p, hsa-miR-302c-3p, hsa-miR-302d-3p, hsa-miR-302e, hsa-miR-302f, hsa-miR-3065-3p, hsa-miR-3074-3p, hsa-miR-30b-3p, hsa-miR-30c-1-3p, hsa-miR-30c-2-3p, hsa-miR-31-5p, hsa-miR-3118, hsa-miR-3124-3p, hsa-miR-3127-3p, hsa-miR-3135b, hsa-miR-3136-5p, hsa-miR-3150b-3p, hsa-miR-3153,
hsa-miR-3157-5p, hsa-miR-3158-3p, hsa-miR-3159, hsa-miR-3160-3p, hsa-miR-3163, hsa-miR-3174, hsa-miR-3179, hsa-miR-3194-3p, hsa-miR-3198, hsa-miR-320a-3p, hsa-miR-323a-5p, hsa-miR-324-3p, hsa-miR-326, hsa-miR-331-3p, hsa-miR-331-5p, hsa-miR-335-5p, hsa-miR-337-3p, hsa-miR-33b-3p, hsa-miR-340-3p, hsa-miR-34a-5p, hsa-miR-3606-3p, hsa-miR-3617-5p, hsa-miR-3619-5p, hsa-miR-3652, hsa-miR-3655,
hsa-miR-3658, hsa-miR-3660, hsa-miR-3663-5p, hsa-miR-3664-5p, hsa-miR-3666, hsa-miR-3667-3p, hsa-miR-3672, hsa-miR-3689a-3p, hsa-miR-3689a-5p, hsa-miR-3689b-3p, hsa-miR-3689b-5p, hsa-miR-3689c, hsa-miR-3689d, hsa-miR-3689e, hsa-miR-3689f, hsa-miR-369-3p, hsa-miR-371a-3p, hsa-miR-371a-5p, hsa-miR-371b-3p, hsa-miR-371b-5p, hsa-miR-372-3p, hsa-miR-372-5p, hsa-miR-373-3p, hsa-miR-373-5p, hsa-miR-374a-5p,
hsa-miR-374b-5p, hsa-miR-375-3p, hsa-miR-376a-3p, hsa-miR-376b-3p, hsa-miR-377-5p, hsa-miR-378a-5p, hsa-miR-3924, hsa-miR-3925-3p, hsa-miR-3929, hsa-miR-3934-5p, hsa-miR-411-5p, hsa-miR-412-3p, hsa-miR-4251, hsa-miR-4252, hsa-miR-4267, hsa-miR-4270, hsa-miR-4271, hsa-miR-4279, hsa-miR-4283, hsa-miR-4292, hsa-miR-4294, hsa-miR-4295, hsa-miR-4308, hsa-miR-4309, hsa-miR-431-5p,
hsa-miR-4313, hsa-miR-4316, hsa-miR-4320, hsa-miR-4324, hsa-miR-4329, hsa-miR-4423-5p, hsa-miR-4425, hsa-miR-4430, hsa-miR-4433a-3p, hsa-miR-4433b-3p, hsa-miR-4439, hsa-miR-4441, hsa-miR-4446-5p, hsa-miR-4453, hsa-miR-4478, hsa-miR-4487, hsa-miR-4494, hsa-miR-4501, hsa-miR-4504, hsa-miR-4513, hsa-miR-452-5p, hsa-miR-4524a-3p, hsa-miR-4524b-3p, hsa-miR-4526, hsa-miR-4537,
hsa-miR-4538, hsa-miR-4539, hsa-miR-454-3p, hsa-miR-455-3p, hsa-miR-4633-5p, hsa-miR-4635, hsa-miR-4639-3p, hsa-miR-4640-3p, hsa-miR-4649-3p, hsa-miR-4659a-5p, hsa-miR-4659b-5p, hsa-miR-4662a-5p, hsa-miR-4668-5p, hsa-miR-4676-3p, hsa-miR-4676-5p, hsa-miR-4678, hsa-miR-4680-5p, hsa-miR-4684-5p, hsa-miR-4689, hsa-miR-4691-5p, hsa-miR-4693-3p, hsa-miR-4695-5p, hsa-miR-4696, hsa-miR-4704-3p, hsa-miR-4707-3p,
hsa-miR-4708-3p, hsa-miR-4710, hsa-miR-4722-3p, hsa-miR-4722-5p, hsa-miR-4724-5p, hsa-miR-4725-3p, hsa-miR-4728-5p, hsa-miR-4731-5p, hsa-miR-4735-5p, hsa-miR-4736, hsa-miR-4738-3p, hsa-miR-4740-3p, hsa-miR-4746-5p, hsa-miR-4751, hsa-miR-4757-5p, hsa-miR-4763-3p, hsa-miR-4765, hsa-miR-4768-3p, hsa-miR-4768-5p, hsa-miR-4774-5p, hsa-miR-4775, hsa-miR-4779, hsa-miR-4781-3p, hsa-miR-4782-5p, hsa-miR-4784,
hsa-miR-4785, hsa-miR-4786-5p, hsa-miR-4790-3p, hsa-miR-4795-3p, hsa-miR-4797-5p, hsa-miR-4802-5p, hsa-miR-485-5p, hsa-miR-5004-3p, hsa-miR-5007-5p, hsa-miR-5009-3p, hsa-miR-500b-3p, hsa-miR-5010-3p, hsa-miR-504-3p, hsa-miR-505-3p, hsa-miR-5089-5p, hsa-miR-5094, hsa-miR-512-3p, hsa-miR-513a-3p, hsa-miR-513a-5p, hsa-miR-513c-3p, hsa-miR-515-3p, hsa-miR-516a-3p, hsa-miR-516b-3p, hsa-miR-516b-5p, hsa-miR-5193,
hsa-miR-5197-5p, hsa-miR-519a-3p, hsa-miR-519b-3p, hsa-miR-519c-3p, hsa-miR-519d-3p, hsa-miR-519e-3p, hsa-miR-520a-3p, hsa-miR-520b-3p, hsa-miR-520c-3p, hsa-miR-520d-3p, hsa-miR-520e-3p, hsa-miR-520g-3p, hsa-miR-520h, hsa-miR-526b-3p, hsa-miR-532-5p, hsa-miR-542-3p, hsa-miR-542-5p, hsa-miR-544b, hsa-miR-548c-3p, hsa-miR-548e-5p, hsa-miR-548p, hsa-miR-552-3p, hsa-miR-558, hsa-miR-5581-3p, hsa-miR-5583-3p,
hsa-miR-5586-3p, hsa-miR-5586-5p, hsa-miR-5589-5p, hsa-miR-568, hsa-miR-5681b, hsa-miR-5691, hsa-miR-5692a, hsa-miR-5692b, hsa-miR-5692c, hsa-miR-5693, hsa-miR-5698, hsa-miR-5706, hsa-miR-575, hsa-miR-584-5p, hsa-miR-587, hsa-miR-590-3p, hsa-miR-599, hsa-miR-606, hsa-miR-6086, hsa-miR-6124, hsa-miR-6128, hsa-miR-6131, hsa-miR-6132, hsa-miR-6134, hsa-miR-616-5p,
hsa-miR-619-5p, hsa-miR-627-3p, hsa-miR-634, hsa-miR-640, hsa-miR-641, hsa-miR-642a-3p, hsa-miR-642b-3p, hsa-miR-6499-3p, hsa-miR-6501-5p, hsa-miR-6504-3p, hsa-miR-6506-5p, hsa-miR-6510-5p, hsa-miR-6514-3p, hsa-miR-6514-5p, hsa-miR-6516-5p, hsa-miR-655-5p, hsa-miR-658, hsa-miR-660-3p, hsa-miR-663a, hsa-miR-665, hsa-miR-670-5p, hsa-miR-6719-3p, hsa-miR-6727-3p, hsa-miR-6730-3p, hsa-miR-6733-5p,
hsa-miR-6734-3p, hsa-miR-6739-5p, hsa-miR-6744-3p, hsa-miR-6747-3p, hsa-miR-6749-3p, hsa-miR-6750-5p, hsa-miR-6753-5p, hsa-miR-6754-3p, hsa-miR-6754-5p, hsa-miR-6756-3p, hsa-miR-6761-5p, hsa-miR-6762-5p, hsa-miR-6764-5p, hsa-miR-6771-3p, hsa-miR-6773-3p, hsa-miR-6777-5p, hsa-miR-6778-3p, hsa-miR-6779-5p, hsa-miR-6780a-5p, hsa-miR-6780b-5p, hsa-miR-6781-3p, hsa-miR-6783-5p, hsa-miR-6785-5p, hsa-miR-6787-3p, hsa-miR-6787-5p,
hsa-miR-6788-5p, hsa-miR-6790-3p, hsa-miR-6791-3p, hsa-miR-6791-5p, hsa-miR-6792-3p, hsa-miR-6794-3p, hsa-miR-6796-3p, hsa-miR-6799-5p, hsa-miR-6802-3p, hsa-miR-6805-3p, hsa-miR-6805-5p, hsa-miR-6807-5p, hsa-miR-6808-5p, hsa-miR-6809-3p, hsa-miR-6811-3p, hsa-miR-6815-5p, hsa-miR-6817-3p, hsa-miR-6818-3p, hsa-miR-6821-3p, hsa-miR-6822-5p, hsa-miR-6825-5p, hsa-miR-6826-3p, hsa-miR-6827-3p, hsa-miR-6828-5p, hsa-miR-6829-3p,
hsa-miR-6832-3p, hsa-miR-6832-5p, hsa-miR-6833-3p, hsa-miR-6836-3p, hsa-miR-6836-5p, hsa-miR-6840-3p, hsa-miR-6843-3p, hsa-miR-6845-3p, hsa-miR-6845-5p, hsa-miR-6846-5p, hsa-miR-6848-3p, hsa-miR-6848-5p, hsa-miR-6849-3p, hsa-miR-6851-5p, hsa-miR-6855-3p, hsa-miR-6857-3p, hsa-miR-6858-5p, hsa-miR-6864-3p, hsa-miR-6864-5p, hsa-miR-6865-5p, hsa-miR-6869-5p, hsa-miR-6872-3p, hsa-miR-6873-3p, hsa-miR-6878-3p, hsa-miR-6879-3p,
hsa-miR-6880-5p, hsa-miR-6881-3p, hsa-miR-6882-3p, hsa-miR-6883-5p, hsa-miR-6884-5p, hsa-miR-6889-5p, hsa-miR-6893-5p, hsa-miR-7-5p, hsa-miR-7106-5p, hsa-miR-7110-3p, hsa-miR-7113-5p, hsa-miR-7150, hsa-miR-7151-3p, hsa-miR-7158-3p, hsa-miR-7160-5p, hsa-miR-7162-5p, hsa-miR-744-3p, hsa-miR-744-5p, hsa-miR-7515, hsa-miR-758-5p, hsa-miR-761, hsa-miR-764, hsa-miR-767-5p, hsa-miR-769-5p, hsa-miR-7847-3p,
hsa-miR-7855-5p, hsa-miR-8055, hsa-miR-8057, hsa-miR-8076, hsa-miR-8079, hsa-miR-8485, hsa-miR-875-3p, hsa-miR-876-3p, hsa-miR-877-3p, hsa-miR-887-5p, hsa-miR-890, hsa-miR-892c-3p, hsa-miR-9-5p, hsa-miR-924, hsa-miR-92a-1-5p, hsa-miR-92a-3p, hsa-miR-92b-3p, hsa-miR-93-5p, hsa-miR-940, hsa-miR-941, hsa-miR-98-5p, hsa-miR-99a-3p, hsa-miR-99b-3p
